Organism: Homo sapiens
Source: Harmonizome
curated annotations of genes with biological processes

RBM4 (IRES-dependent translational initiation of linear mRNA; The process where translation initiation recruits the 40S ribosomal subunits via an internal ribosome entry segment (IRES) before an AUG codon is encountered in an appropriate sequence context to initiate mRNA translation. (Gene Ontology, GO_0002192))
NUCKS1, PSMC3 (modulation by host of viral transcription; Any process in which a host organism modulates the frequency, rate or extent of viral transcription. (Gene Ontology, GO_0043921))
DNA2, MGME1, PARP1, PRIMPOL (mitochondrial DNA repair; The process of restoring mitochondrial DNA after damage. (Gene Ontology, GO_0043504))
GLYATL2 (monounsaturated fatty acid metabolic process)
APOC1, APOC2, APOC3, APOE, LIPC (chylomicron remnant clearance; The process in which a chylomicron remnant is removed from the blood via receptor-mediated endocytosis into liver cells and its constituent parts degraded. (Gene Ontology, GO_0034382))
CNTF, CNTFR, IL6R, IL6ST, LIFR (ciliary neurotrophic factor-mediated signaling pathway; A series of molecular signals initiated by the binding of a ciliary neurotrophic factor (CNTF) to a receptor on the surface of a cell, and ending with regulation of a downstream cellular process, e.g. transcription. (Gene Ontology, GO_0070120))
EEF2K (myosin II filament organization)
CLN3, OCA2, SLC45A2, TMEM175 (lysosomal lumen pH elevation; Any process that increases the pH of the lysosomal lumen, measured by the concentration of the hydrogen ion. (Gene Ontology, GO_0035752))
ARHGAP28 (negative regulation of GTP binding)
ATP1B2, CERS2 (negative regulation of glial cell migration)
SPTB (modification of postsynaptic actin cytoskeleton)
EGR2 (rhombomere 3 structural organization)
FLCN, PARP1, PID1 (negative regulation of ATP biosynthetic process; Any process that stops, prevents or reduces the frequency, rate or extent of ATP biosynthetic process. (Gene Ontology, GO_2001170))
HEY1, HEY2, NOTCH1 (arterial endothelial cell differentiation; The process in which a relatively unspecialized endothelial cell acquires specialized features of an arterial endothelial cell, a thin flattened cell that lines the inside surfaces of arteries. (Gene Ontology, GO_0060842))
SNCA (positive regulation of SNARE complex assembly; Any process that increases the frequency, rate or extent of assembly of the SNARE complex. The SNARE complex is a protein complex involved in membrane fusion; a stable ternary complex consisting of a four-helix bundle, usually formed from one R-SNARE and three Q-SNAREs with an ionic layer sandwiched between hydrophobic layers. (Gene Ontology, GO_0035543))
CPS1 (response to ammonium ion; Any process that results in a change in state or activity of a cell or an organism (in terms of movement, secretion, enzyme production, gene expression, etc.) as a result of an ammonium ion stimulus. (Gene Ontology, GO_0060359))
FOXP1, GPR183, IL21, IL6 (T follicular helper cell differentiation; The process in which a relatively unspecialized T cell acquires specialized features of a mature T follicular helper cell. (Gene Ontology, GO_0061470))
NAGK, RENBP (mannosamine metabolic process; The chemical reactions and pathways involving mannosomine, 2-amino-2-deoxymannose; the D-isomer is a constituent of neuraminic acids as well as mucolipids and mucoproteins. (Gene Ontology, GO_0006050))
ENTPD4, ENTPD5, ENTPD7 (pyrimidine ribonucleotide catabolic process; The chemical reactions and pathways resulting in the breakdown of a pyrimidine ribonucleotide, a compound consisting of nucleoside (a pyrimidine base linked to a ribose sugar) esterified with a phosphate group at either the 3' or 5'-hydroxyl group of the sugar. (Gene Ontology, GO_0009222))
GTPBP4 (regulation of collagen binding; Any process that modulates the frequency, rate or extent of collagen binding. (Gene Ontology, GO_0033341))
ELK4, HDAC1, HDAC4, SIRT1, SIRT7 (histone H3 deacetylation; The modification of histone H3 by the removal of one or more acetyl groups. (Gene Ontology, GO_0070932))
PRKN, RAB7A (negative regulation of endosome organization)
NLRP6 (NLRP6 inflammasome complex assembly)
CAD, CMPK1 (UDP biosynthetic process; The chemical reactions and pathways resulting in the formation of UDP, uridine (5'-)diphosphate. (Gene Ontology, GO_0006225))
TERT (siRNA transcription)
CLNS1A, COPRS, PRDM14, PRDM4, PRMT5, WDR77 (histone arginine methylation; The modification of a histone by addition of a methyl group to an arginine residue. (Gene Ontology, GO_0034969))
CCAR2, MAP3K20, TELO2, TTI1, TTI2 (positive regulation of DNA damage checkpoint; Any process that activates or increases the frequency, rate or extent of a DNA damage checkpoint. (Gene Ontology, GO_2000003))
AS3MT, HEMK2 (arsonoacetate metabolic process; The chemical reactions and pathways involving arsonoacetate, a synthetic, organic compound containing a single arsenic atom. Arsonoacetate and other arsenic containing compounds are used in agricultural applications as animal feed additives, cotton defoliants and post-emergence grass herbicides. (Gene Ontology, GO_0018872))
NLGN1, NLGN2 (terminal button organization; A process that is carried out at the cellular level which results in the assembly, arrangement of constituent parts, or disassembly of a terminal button. A terminal button is the terminal inflated portion of the axon, containing the specialized apparatus necessary to release neurotransmitters. (Gene Ontology, GO_0072553))
SLC25A32 (folate import into mitochondrion)

Collection: GO Biological Process Annotations 2023
